Organism: Danio rerio
Source: ZFIN single-gene phenotypes, by affected structure or process
Aspect: zebrafish anatomy

Genes whose perturbation gives this phenotype (6):
- gli2a (GLI family zinc finger 2a): (decreased amount) WT + MO1-gli2a ZDB-PUB-081217-8
- gli2b (GLI family zinc finger 2b): (decreased amount) WT + MO3-gli2b ZDB-PUB-081217-8
- greb1 (growth regulating estrogen receptor binding 1): (decreased amount) greb1<zf1050/zf1050> ZDB-PUB-170614-5
- gli1 (GLI family zinc finger 1): (decreased amount) WT + MO1-gli1 ZDB-PUB-081217-8; (decreased amount) gli1<ts269/ts269> ZDB-PUB-081217-8
- prop1 (PROP paired-like homeobox 1): (spatial pattern) WT + MO1-prop1 ZDB-PUB-110317-14
- eya1 (EYA transcriptional coactivator and phosphatase 1): (absent) eya1<t22744/t22744> ZDB-PUB-040202-1

Phenotype: somatotropin secreting cell
An acidophilic cell of the anterior pituitary that produces growth hormone, somatotropin.
Identifier: ZFA:0009155
Synonyms: somatotrophin secreting cell; somatotropic cell
Parent terms: is a anatomical entity; is a peptide hormone secreting cell; part of proximal pars anterior
